Organism: Canis lupus familiaris
Source: Gene Ontology annotations
Aspect: biological process
Evidence codes: IBA biological aspect of ancestor; IEA electronic annotation

Genes annotated directly (1):
- ELOB (elongin B): involved in, IBA

Genes annotated directly: involved in, IEA (10):
APPBP2, CUL4A, DCAF12, FEM1A, FEM1B, FEM1C, KLHDC1, KLHDC10, KLHDC2, TRPC4AP

GO term: ubiquitin-dependent protein catabolic process via the C-end degron rule pathway
The chemical reactions and pathways resulting in the breakdown of a protein or peptide covalently tagged with ubiquitin, via the DesCEND (destruction via C-end degron) pathway. In the DesCEND pathway, C-terminal residues (C-end degrons) in substrates are recognized by Cul2-RING and Cul4-RING E3 ligases, whereupon the substrates are linked to ubiquitin and then delivered to the proteasome for degradation. C-end degrons can be present in full-length proteins, truncated proteins or proteolytically cleaved forms.
Identifier: GO:0140627
Synonyms: DesCEND
Parent terms: is a proteasome-mediated ubiquitin-dependent protein catabolic process
